# ic50

Organism: Homo sapiens
Source: Harmonizome dataset Phosphosite Textmining Biological Term Annotations
Set type: biological term
Association: protein-biological term associations by occurrence of biological term in abstracts of publications describing phosphosite on protein
Measurement: association by text-mining

Genes (68):
- ABL1 (ABL proto-oncogene 1, non-receptor tyrosine kinase)
- AKT1 (AKT serine/threonine kinase 1)
- AKT1S1 (AKT1 substrate 1)
- AKT2 (AKT serine/threonine kinase 2)
- AKT3 (AKT serine/threonine kinase 3)
- ATM (ATM serine/threonine kinase)
- CAMK1 (calcium/calmodulin dependent protein kinase I)
- CAMK4 (calcium/calmodulin dependent protein kinase IV)
- CCR5 (C-C motif chemokine receptor 5)
- CDC25C (cell division cycle 25C)
- CDK1 (cyclin dependent kinase 1)
- CDKN1B (cyclin dependent kinase inhibitor 1B)
- CHEK2 (checkpoint kinase 2)
- CREB1 (cAMP responsive element binding protein 1)
- CRKL (CRK like proto-oncogene, adaptor protein)
- CTPS2 (CTP synthase 2)
- EGLN2 (egl-9 family hypoxia inducible factor 2)
- EIF4EBP1 (eukaryotic translation initiation factor 4E binding protein 1)
- ENOSF1 (enolase superfamily member 1)
- GSK3B (glycogen synthase kinase 3 beta)
- H2AX (H2A.X variant histone)
- HDAC5 (histone deacetylase 5)
- KCNJ12 (potassium inwardly rectifying channel subfamily J member 12)
- KCNK2 (potassium two pore domain channel subfamily K member 2)
- KCNK3 (potassium two pore domain channel subfamily K member 3)
- KCNQ1 (potassium voltage-gated channel subfamily Q member 1)
- LAT (linker for activation of T cells)
- LRRK2 (leucine rich repeat kinase 2)
- MAP2K1 (mitogen-activated protein kinase kinase 1)
- MAPK1 (mitogen-activated protein kinase 1)
- MAPK3 (mitogen-activated protein kinase 3)
- MARCKS (myristoylated alanine rich protein kinase C substrate)
- MYL9 (myosin light chain 9)
- NDRG1 (N-myc downstream regulated 1)
- NOS3 (nitric oxide synthase 3)
- NR3C1 (nuclear receptor subfamily 3 group C member 1)
- PDE4A (phosphodiesterase 4A)
- PDE4B (phosphodiesterase 4B)
- PDE4D (phosphodiesterase 4D)
- PDE6G (phosphodiesterase 6G)
- PI4KB (phosphatidylinositol 4-kinase beta)
- PKN1 (protein kinase N1)
- PPP1R14A (protein phosphatase 1 regulatory inhibitor subunit 14A)
- PPP1R14B (protein phosphatase 1 regulatory inhibitor subunit 14B)
- PPP1R14C (protein phosphatase 1 regulatory inhibitor subunit 14C)
- PPP1R17 (protein phosphatase 1 regulatory subunit 17)
- PPP1R1A (protein phosphatase 1 regulatory inhibitor subunit 1A)
- PRKAA1 (protein kinase AMP-activated catalytic subunit alpha 1)
- PTEN (phosphatase and tensin homolog)
- PTK2 (protein tyrosine kinase 2)
- PXN (paxillin)
- RB1 (RB transcriptional corepressor 1)
- RELA (RELA proto-oncogene, NF-kB subunit)
- RET (ret proto-oncogene)
- RGS9 (regulator of G protein signaling 9)
- RPA2 (replication protein A2)
- RPS6 (ribosomal protein S6)
- RPS6KB1 (ribosomal protein S6 kinase B1)
- SF3B1 (splicing factor 3b subunit 1)
- SRC (SRC proto-oncogene, non-receptor tyrosine kinase)
- STAT1 (signal transducer and activator of transcription 1)
- STAT3 (signal transducer and activator of transcription 3)
- STAT5A (signal transducer and activator of transcription 5A)
- STAT5B (signal transducer and activator of transcription 5B)
- SYK (spleen associated tyrosine kinase)
- TP53 (tumor protein p53)
- TPD52 (tumor protein D52)
- VIM (vimentin)
